Organism: Candida tropicalis MYA-3404
Source: Gene Ontology annotations
Aspect: biological process
Evidence codes: IEA electronic annotation

Genes annotated directly (2):
- MNL1 (Mnl1p): acts upstream of or within, IEA
- WAR1 (War1p): acts upstream of or within, IEA

GO term: cellular response to acetate
Any process that results in a change in state or activity of a cell (in terms of movement, secretion, enzyme production, gene expression, etc.) as a result of an acetate stimulus.
Identifier: GO:0071311
Parent terms: is a response to acetate; is a cellular response to oxygen-containing compound
